Gene set: USP7
Species: Homo sapiens
Database: Harmonizome dataset Pathway Commons Protein-Protein Interactions
Description: ubiquitin specific peptidase 7 (herpes virus-associated).  (NCBI Entrez Gene Database, 7874)
Link: http://www.ncbi.nlm.nih.gov/gene/7874
Set type: interacting protein
Association: protein-protein associations from low-throughput or high-throughput protein-protein interaction data
Measurement: association by data aggregation

Genes (1302):
A1CF, ABCF1, ABHD12, ABL1, ABRAXAS2, ABT1, ACD, ACIN1, ACLY, ACOT8, ACOT9, ACTB, ADD1, ADD3, ADNP, ADRM1, AFG3L2, AGBL1, AGK, AGO1, AGO3, AIFM1, AIMP1, AIMP2, AKAP1,
AKAP8, AKAP8L, ALG1, ALYREF, AMOT, ANP32A, ANP32B, ANXA2, AP1G1, AP2A1, APEX1, API5, ARCN1, ARHGEF2, ARHGEF7, ARL8A, ARNT, ARNT2, ARRB1, ASF1A, ASPH, ATAD3A, ATAD3B, ATG10, ATG3,
ATG4B, ATG7, ATIC, ATP1A1, ATP1B3, ATP2A2, ATP5F1A, ATP5F1C, ATP5F1D, ATP5MF, ATP5MG, ATP5MK, ATP5PB, ATP5PD, ATP5PF, ATP5PO, ATXN1, ATXN10, ATXN2L, AUH, AUP1, AURKB, BABAM1, BABAM2, BAG2,
BAG6, BAX, BCAP31, BCAS2, BCL11B, BCLAF1, BCOR, BDH1, BEND5, BIRC2, BIRC3, BLM, BMI1, BRCA1, BRCC3, BSG, BTAF1, BUB3, BUD23, BYSL, BZW1, C19orf53, C1orf116, C1QBP, C3,
CAD, CALM1, CANX, CAPRIN1, CAPZA1, CAPZB, CAVIN1, CAVIN3, CBX2, CBX4, CBX6, CBX7, CBX8, CCAR1, CCDC124, CCDC47, CCDC6, CCDC8, CCDC85C, CCDC86, CCT2, CCT3, CCT4, CCT5, CCT6A,
CCT7, CCT8, CDC27, CDC37, CDC42, CDC42EP1, CDC5L, CDIPT, CDK11A, CDK2, CDK2AP1, CDKN2A, CEP57, CEPT1, CFL1, CHCHD1, CHCHD2, CHCHD3, CHCHD6, CHD4, CHD8, CHEK1, CHFR, CHLSN, CHP1,
CIRBP, CKAP4, CKAP5, CLK3, CLN6, CLPB, CLPP, CLPX, CLSPN, CLTA, CMAS, CNP, COBLL1, COLGALT1, COPA, COPB1, COPG2, COPS4, COPS5, COPS6, COX17, COX4I1, COX5A, COX6C, COXFA4,
CPSF1, CPSF2, CPSF6, CPSF7, CPT1A, CPT2, CREB3L3, CRKL, CS, CSDE1, CSE1L, CSNK1D, CSNK2A1, CSNK2A2, CSNK2B, CSTF3, CTNND1, CUL2, CUL3, CUL4A, CUL4B, CUL7, CUL9, CWF19L1, CYB5B,
CYB5R3, CYFIP1, CYFIP2, DAD1, DAP3, DARS1, DAXX, DAZAP1, DBR1, DCAF1, DCAF4, DCAF7, DDA1, DDB1, DDOST, DDRGK1, DDX1, DDX17, DDX18, DDX19A, DDX21, DDX23, DDX27, DDX39B, DDX3X,
DDX3Y, DDX41, DDX42, DDX46, DDX47, DDX5, DDX50, DDX54, DDX55, DDX56, DDX6, DECR1, DEDD, DEK, DHCR7, DHRS2, DHRS7, DHRS7B, DHX15, DHX16, DHX38, DHX57, DHX8, DHX9, DIS3,
DKC1, DMAP1, DNAJA1, DNAJA2, DNAJA3, DNAJA4, DNAJB1, DNAJB11, DNAJC11, DNAJC7, DNAJC9, DNMT1, DNMT3A, DOCK7, DOCK9, DPM1, DPY30, DRG1, DTYMK, DUS3L, DYNLL1, DYRK1A, ECPAS, EED, EEF1A2,
EEF1B2, EEF1D, EEF1G, EEF2, EFTUD2, EHHADH, EIF2S1, EIF2S2, EIF2S3, EIF3A, EIF3B, EIF3C, EIF3CL, EIF3D, EIF3E, EIF3F, EIF3G, EIF3H, EIF3I, EIF3K, EIF3L, EIF3M, EIF4A1, EIF4B, EIF4E,
EIF4EBP3, EIF4G1, EIF4H, EIF5B, ELAVL1, ELOB, ELOC, EMD, EMG1, EML4, EPB41L2, EPB41L5, EPHX1, EPRS1, ERBIN, ERCC6, ERH, ERI1, ERLIN2, ERP44, ESF1, ESYT2, ETV6, EWSR1, EXOSC4,
EXOSC5, EXOSC6, EZH2, FAF1, FAF2, FAM120A, FAM151B, FAM162A, FAM186B, FANCD2, FANCI, FAR1, FARP1, FARSA, FASTKD2, FBL, FBXO38, FBXO45, FBXW8, FEM1A, FEM1C, FEN1, FGFBP1, FKBP5, FKBP8,
FN1, FNTA, FOXK1, FOXK2, FOXN2, FOXO3, FOXO4, FUBP1, FUBP3, FUS, FXR1, G3BP1, G3BP2, GANAB, GAR1, GATAD2A, GCDH, GCN1, GEMIN5, GID8, GIGYF1, GIGYF2, GLUD1, GMPS, GNB3,
GNL3, GPATCH8, GPC4, GPKOW, GRB2, GRWD1, GTF2B, GTF2E2, GTF2I, GTF3C1, GTF3C3, GTF3C5, GTF3C6, GTPBP1, GTPBP10, GTSE1, GUF1, H1-0, H1-1, H1-10, H1-2, H1-3, H1-4, H1-5, H2AJ,
H2BC15, H2BC21, H2BC26, H3-3A, H4C6, HACD3, HADHA, HADHB, HAT1, HAX1, HBA2, HDAC2, HDAC5, HDAC6, HDLBP, HEATR1, HECW1, HERPUD1, HEXIM1, HEXIM2, HIGD1A, HKDC1, HLTF, HM13, HMGB1,
HMGB2, HMGB3, HNF4A, HNRNPA0, HNRNPA1, HNRNPA2B1, HNRNPA3, HNRNPAB, HNRNPC, HNRNPD, HNRNPDL, HNRNPF, HNRNPH1, HNRNPH3, HNRNPK, HNRNPL, HNRNPLL, HNRNPM, HNRNPR, HNRNPU, HNRNPUL1, HNRNPUL2, HS2ST1, HSD17B12, HSD17B4,
HSDL2, HSP90AA1, HSP90AB1, HSPA1B, HSPA4, HSPA4L, HSPA6, HSPA8, HSPA9, HSPBP1, HSPH1, HTRA2, HUWE1, HYOU1, IARS1, IFI16, IFIH1, IGF2BP1, IGF2BP2, IGF2BP3, IK, IKBKG, ILF2, ILF3, IMMT,
IMP3, IMPDH2, IPO7, IQCB1, IQGAP1, IRAK1, IRS1, IRS4, ITCH, ITGB4, IVNS1ABP, KARS1, KAT5, KCTD12, KCTD20, KCTD6, KDELR2, KDM1A, KDM3A, KEAP1, KHDRBS1, KHSRP, KIAA0930, KIF3A, KLHDC10,
KLHL8, KPNA1, KPNA2, KPNB1, KRTCAP2, LAD1, LAGE3, LAMP1, LARP1, LARP4, LARS1, LBR, LDHA, LEMD3, LETM1, LIG3, LMAN1, LMAN2, LMNA, LRCH1, LRPPRC, LRRC1, LRRC47, LRRC59, LSM1,
LSM14A, LSM14B, LSM2, LSM3, LSM6, LSM7, LUC7L, LUC7L2, LUC7L3, LYPLAL1, LYZ, LZTR1, M6PR, MAD2L1, MAGEB2, MAGED1, MAGED2, MAGEE1, MAIP1, MAL, MAMDC2, MAP1B, MAP1LC3B2, MAP4, MAPK1,
MARCHF7, MARCKS, MARCKSL1, MARK2, MARK4, MARS1, MAT2A, MATR3, MBD3, MCM2, MCM3, MCM4, MCM5, MCM6, MCMBP, MDM2, MDM4, ME2, MEX3C, MGME1, MICOS13, MICU1, MLF2, MLLT11, MMS19,
MOGS, MPHOSPH10, MPHOSPH9, MRE11, MRM1, MRPL12, MRPL17, MRPL48, MRPL9, MRPS12, MRPS14, MRPS16, MRPS18B, MRPS2, MRPS22, MRPS23, MRPS27, MRPS28, MRPS31, MRPS34, MRPS35, MRPS7, MRPS9, MSH2, MSH3,
MSH6, MTA1, MTA2, MTCL2, MTDH, MTFMT, MTHFD2, MTREX, MYBBP1A, MYCBP2, MYD88, MYH10, MYL12A, MYO18A, MYO6, NAA38, NAP1L1, NARS1, NASP, NAT10, NCAPD3, NDUFA13, NDUFA5, NDUFA8, NDUFAF3,
NDUFAF4, NDUFS3, NDUFS7, NECAB2, NEDD8, NEFH, NELFA, NELFB, NELFCD, NELFE, NET1, NFATC2IP, NFKB2, NHERF2, NIPSNAP1, NME1, NME2, NMT1, NOA1, NOB1, NOC3L, NOC4L, NOLC1, NOMO3, NONO,
NOP14, NOP16, NOP53, NOP56, NOP9, NOTCH1, NPLOC4, NPM1, NQO2, NR1H2, NSUN2, NUCLEOLIN, NUDCD3, NUDT16L1, NUDT21, NUP153, NUP205, NUP50, NUP93, NUP98, NXF1, OBSL1, OGFR, OLA1, OPA1,
OSBPL10, OSBPL8, OSBPL9, OSGEP, OTUB1, OTUD1, P4HB, PABPC1, PABPC4, PABPN1, PARP1, PBXIP1, PCBP1, PCBP2, PCGF1, PCGF2, PCGF3, PCNA, PCYOX1, PDCD5, PDCD6IP, PDF, PECR, PEG10, PEG3,
PELO, PEPD, PES1, PGAM5, PGD, PGGT1B, PGRMC1, PGRMC2, PHB1, PHB2, PHC1, PHC2, PHC3, PHF5A, PHGDH, PHLDB2, PI4KA, PICK1, PIP4K2A, PJA1, PKN2, PKP3, PLA2G2A, PLAA, PLEKHO1,
PLK1, PLOD1, PLOD3, PLRG1, PML, PNKD, PNMA1, PNMA2, PNPLA6, POLD1, POLDIP2, POLR1A, POLR1B, POLR1C, POLR1G, POLR2A, POLR2B, POLR2C, POLR2E, POLR2H, POLR2I, POLR3A, POLR3C, POLR3D, POLRMT,
POP1, POP5, PPARG, PPIL4, PPL, PPM1G, PPP1CA, PPP1CB, PPP1CC, PPP1R10, PPP2CA, PPP2CB, PPP2R1A, PPP2R1B, PPP2R5C, PPP2R5E, PPP6C, PPP6R3, PRKCI, PRKDC, PRMT1, PRP4K, PRPF19, PRPF3, PRPF31,
PRPF4, PRPF6, PRPF8, PRR12, PRRC2A, PRRC2C, PSMA2, PSMA3, PSMA5, PSMB4, PSMB5, PSMB6, PSMB8, PSMC2, PSMC5, PSMD2, PSMD3, PSMD6, PSME3, PSPC1, PTBP1, PTCD3, PTEN, PTPN6, PTRH2,
PUF60, PUS1, PUS7, PYCR3, QARS, RAB10, RAB11A, RAB11FIP5, RAB14, RAB1B, RAB21, RAB5C, RAB6A, RAB7A, RABGAP1, RACK1, RAD23A, RAD50, RADIL, RAE1, RANBP1, RANBP9, RARA, RARS1, RASSF1,
RB1, RBBP4, RBBP6, RBBP7, RBCK1, RBM10, RBM12, RBM14, RBM15, RBM17, RBM19, RBM26, RBM27, RBM3, RBM39, RBM42, RBMX, RBX1, RCC1, RCN2, RCOR1, RECQL, RELA, RELB, RFC1,
RFC3, RFC4, RFFL, RFT1, RHBDD2, RING1, RNF11, RNF2, RNF220, RNF31, RNF41, RNMT, RNPS1, RPA1, RPA2, RPA3, RPL10, RPL10A, RPL11, RPL12, RPL13, RPL14, RPL15, RPL17, RPL18,
RPL18A, RPL19, RPL21, RPL22, RPL23, RPL23A, RPL24, RPL26, RPL26L1, RPL27, RPL27A, RPL28, RPL29, RPL3, RPL30, RPL31, RPL32, RPL35, RPL36, RPL36A, RPL38, RPL4, RPL5, RPL6, RPL7,
RPL7A, RPL8, RPLP0, RPLP1, RPLP2, RPN1, RPN2, RPP30, RPS10, RPS11, RPS12, RPS13, RPS14, RPS15, RPS15A, RPS16, RPS17, RPS18, RPS19, RPS2, RPS20, RPS23, RPS24, RPS25, RPS26,
RPS27, RPS27A, RPS27L, RPS28, RPS29, RPS3, RPS3A, RPS4X, RPS4Y1, RPS4Y2, RPS5, RPS6, RPS7, RPS8, RPS9, RPSA, RRP12, RRS1, RSL1D1, RTCA, RTCB, RTRAF, RUVBL1, RUVBL2, RYBP,
S100A11, S100A8, SACK1G, SACM1L, SART1, SART3, SCAF4, SCAMP3, SCML2, SCO2, SCRIB, SDAD1, SDF2L1, SDF4, SDHA, SEC16A, SEC22B, SEC61A1, SEC61B, SEM1, SERBP1, SET, SF3A1, SF3A3, SF3B1,
SF3B2, SF3B3, SF3B4, SF3B5, SFPQ, SFXN1, SGPL1, SH3GLB1, SH3GLB2, SIK3, SIN3A, SIPA1L1, SIRT7, SKIC3, SKIC8, SKP1, SLC16A1, SLC1A3, SLC1A5, SLC25A1, SLC25A10, SLC25A11, SLC25A12, SLC25A13, SLC25A18,
SLC25A19, SLC25A21, SLC25A22, SLC25A3, SLC25A33, SLC25A4, SLC25A5, SLC25A6, SLC2A1, SLC37A4, SLC39A7, SLC3A2, SLC7A5, SLIRP, SLTM, SMAD2, SMAD3, SMAD4, SMAD6, SMARCA1, SMARCA2, SMARCA4, SMARCA5, SMARCAD1, SMARCC1,
SMARCC2, SMARCD1, SMARCE1, SMC1A, SMC3, SMC4, SMG5, SMG7, SMU1, SMURF2, SND1, SNRNP200, SNRNP70, SNRPA, SNRPA1, SNRPB2, SNRPC, SNRPD1, SNRPD2, SNRPD3, SNRPE, SNRPF, SNU13, SNW1, SOX15,
SOX2, SPATS2L, SPRYD3, SPTLC1, SQOR, SQSTM1, SREK1, SRP14, SRP68, SRP9, SRPRA, SRPRB, SRRM2, SRRT, SRSF1, SRSF11, SRSF2, SRSF3, SRSF4, SRSF5, SRSF6, SRSF7, SRSF9, SSB, SSBP1,
SSR1, SSR3, SSR4, SSX2IP, ST13, STAT1, STAT2, STAT3, STIP1, STOML2, STRAP, STT3A, STUB1, SUB1, SUMO1, SUMO2, SUPT16H, SUPT4H1, SUPT5H, SUPV3L1, SUZ12, SV2A, SYNCRIP, SYNGR1, SYNJ2BP,
SYVN1, TAB1, TAF15, TAGLN2, TANK, TARDBP, TARS2, TBCB, TBL2, TBP, TCEAL1, TCEAL2, TCEAL4, TCP1, TDRD12, TECR, TFAM, TFB2M, TFPI, TFRC, THBS1, THOC2, THRAP3, THTPA, TIA1,
TICAM2, TIMM10, TIMM13, TIMM23, TIMM50, TIMMDC1, TIPIN, TJP1, TJP2, TM9SF2, TMED1, TMED10, TMED2, TMED7, TMED9, TMEM109, TMEM205, TMEM214, TMEM33, TMPO, TMX1, TNPO2, TNPO3, TNRC6B, TNS2,
TOMM22, TOMM70, TOP1, TOX4, TP53, TP53BP1, TRA2A, TRA2B, TRAF1, TRAF2, TRAF3, TRAF4, TRAF5, TRAF6, TRAFD1, TRAP1, TRIM11, TRIM22, TRIM25, TRIM27, TRIM28, TRIM31, TRIM54, TRIM55, TRIM63,
TRIM8, TRIP12, TRMT112, TRMT2A, TRMT6, TRMT61A, TRO, TSLIG2, TSLIG3A, TSLIG3B, TSN, TSPAN10, TSPYL4, TSPYL5, TSR1, TTC1, TUBA1A, TUBA1B, TUBA1C, TUBA4A, TUBB, TUBB2A, TUBB2B, TUBB3, TUBB4A,
TUBB4B, TUBB6, TUBG1, TXN, TXNL1, U2AF1, U2AF2, U2SURP, UBA1, UBA52, UBAC1, UBAP2L, UBB, UBC, UBD, UBE2C, UBE2E1, UBE2O, UBE2S, UBR4, UBR5, UFL1, UHRF1, UHRF2, UQCRC1,
UQCRC2, UQCRFS1, USP10, USP11, USP14, USP15, USP19, USP21, USP28, USP34, USP39, USP4, USP47, USP9X, UTP14A, UTP3, UVSSA, VAMP2, VAMP3, VAPA, VARS2, VAT1, VAV2, VCP, VDAC1,
VDAC2, VIM, VPS29, VPS53, WDR1, WDR5, WDR6, WDR74, WDR82, WRN, WWP1, WWP2, XIAP, XPC, XPO1, XPO5, XPOT, XRCC4, XRCC5, XRCC6, XRN2, YAF2, YBEY, YBX1, YBX3,
YLPM1, YTHDF2, YWHAB, YWHAE, YWHAG, YWHAH, YWHAQ, YWHAZ, YY1, ZC3H11A, ZC3H15, ZC3H4, ZC3HAV1, ZCCHC3, ZCCHC8, ZFP91, ZFR, ZFYVE9, ZMPSTE24, ZMYM3, ZMYND8, ZNF207, ZNF24, ZNF423, ZNF787,
ZNG1F, ZRANB2
